Organism: Homo sapiens
Source: Harmonizome dataset GO Biological Process Annotations 2025
Set type: biological process
Association: gene-biological process associations from curated gene annotations
Measurement: association by literature curation

Genes (84):
FKRP, AQP5, ALDH1A3, AQP4, HLA-DRB1, TRPM2, AQP10, HCN1, TDO2, SSBP1, UPB1, ITPR1, PKD1, RYR1, PRKD2, SAMHD1, CUTC, GBP5, TRPV1, ALDH1A2, GOLGA2, TRPM3, HSD17B8, DEFA5, SHMT2,
TRPA1, GRIA3, ACACB, KCNT1, FARSB, SNUPN, TK1, OSBPL2, CPSF6, CPSF7, B2M, KCNN4, CBR4, SYCP1, KRT10, SNCA, OXA1L, MS4A1, KCNJ12, KIF25, SOD2, LOC112694756, THG1L, HOMER1, HSD17B10,
KCNC1, DNM1, VSIG2, ACACA, CBY1, APPL2, AQP2, FARSA, PCDHB16, GRIN2B, TRPV5, KRT1, PKD2L1, MCOLN1, RYR3, GPRIN1, USP21, ITPR3, APIP, GLS2, HPRT1, NUDT21, ACOT13, KCND3, SHMT1,
GNMT, KCNC3, APP, PEX5, CRYZ, KCNJ2, ALDH9A1, TRPM4, MAT1A

Gene list: protein tetramerization
The formation of a protein tetramer, a macromolecular structure consisting of four noncovalently associated identical or nonidentical subunits. (Gene Ontology, GO_0051262)
Link: http://amigo.geneontology.org/amigo/term/GO:0051262
